microRNA set: CPLX2
Species: Homo sapiens
Database: miEAA, miRTarBase mature

microRNAs (5):
hsa-miR-574-3p, hsa-miR-6765-3p, hsa-miR-1306-5p, hsa-miR-3622a-3p, hsa-miR-3622b-3p
